GO term: positive regulation of sperm capacitation
Species: Canis lupus familiaris
Database: Gene Ontology annotations
Description: Any process that activates or increases the frequency, rate or extent of sperm capacitation.
Identifier: GO:1902492
Synonyms: up regulation of sperm capacitation; up-regulation of sperm capacitation; upregulation of sperm capacitation
Parent terms: is a positive regulation of multicellular organismal process; is a regulation of sperm capacitation; is a positive regulation of cell maturation; is a positive regulation of reproductive process
Regulates: positively regulates sperm capacitation
Aspect: biological process
Evidence codes: IEA electronic annotation

Genes annotated directly (2):
- TMPRSS12 (transmembrane serine protease 12): involved in, IEA
- ELSPBP1 (epididymal sperm binding protein 1): involved in, IEA
